BEAF-32 (Boundary element-associated factor of 32kD) (part 1 of 2)
Drosophila melanogaster, GTRD 18.06

Method: at least one ChIP-seq meta-cluster of the factor in the promoter, -1000 to +100 bp from the transcription start site

Bound genes (7063):
tw CG42553 hpRNA:CR18854 XNP CG42488 snoRNA:Psi28S-2949 CG18596 CG31493 CG42360 DppIII CG33217 CG7166 FBgn0039177 Nipped-A CPT2 pall msd1 nudE CG40472 lncRNA:CR46085 CG5776 lncRNA:CR44222 Paics CG6674 Sfxn2
stil qkr58E-2 CG6299 Zpr1 dmt TH1 CG5611 Bap111 gzl CG4174 Sil1 CG1637 mir-34 CG2246 crq CG15908 FDY SCaMC TM9SF2 CG17266 stc Vps36 mute CanB alphaTub84B
CG10669 CG34332 hyx CG8993 Zip88E Sou CG8142 CG6712 CG12010 yip2 CG14352 CG33172 Tgs1 CG3740 Hem eEF2 mib1 CG43345 arm Prp16 rogdi lncRNA:CR43686 Pli Vml Eato
FBgn0264740 pre-mod(mdg4)-O CG8312 Sac1 CG3631 Paip1 CG10903 Tctp asRNA:CR42254 Atu CG15717 enc CG11590 iPLA2-VIA CG42271 Atg17 sd CG2217 RpL5 CrebB ec CG46312 Naa60 CG4968 pre-mod(mdg4)-P
CG11413 Pex11ab SMC2 CG8298 POSH Polr3I neur scaRNA:MeU5-C46 CG32262 cyp33 SelR Tsp26A CG11961 CG9921 milt FBgn0265189 CG12194 sea CG6178 crok lncRNA:CR43363 Dbp73D TBC1d7 Mybbp1A CG4806
mgr CG4612 CG4768 CG14711 CG3634 CR43276 gwl por CG17059 Pmvk sei CG2794 Rrp47 Stlk AP-1-2beta Snup CG11964 CG42697 Snx6 Aprt CG30389 Taf7 Vrp1 CG5104 Neb-cGP
ATPsynG Blos4 oys CR33701 GPHR CG46281 Exd2 lncRNA:CR44845 mAcon1 TBC1D23 Ost48 HisT CG17528 Apc opm CG30373 cpa Gr5a Atet Ski6 Kebab tRNA:Glu-CTC-2-3 CG13430 CG15771 stai
mRpL19 lncRNA:CR44536 lncRNA:CR43995 l(2)k09022 Cdc6 CG7120 ph-p Orc6 Sec15 pk CG14770 CG4707 CG34396 CG13907 egl Rae1 RpS7 cue U3-55K lncRNA:CR33963 Pgant35A CG2926 mir-4974 aralar1 RtcB
tws CG18747 CG14441 CG4101 ppan CG7860 Kots CG7208 twz x16 CG17570 asRNA:CR45928 CG1764 Vps53 Ranbp21 Df31 Ets21C CG12836 CG33158 mtm lncRNA:CR34044 Bdp1 Atg6 Sin1 lncRNA:CR44508
CG9547 CG9331 Spred HisCl1 atos Meltrin CG4293 Rs1 snoRNA:Irbp-a asRNA:CR44866 cic CG15743 sicily a Pex16 Gmap cype HBS1 Arts lncRNA:CR44498 lncRNA:CR44655 Cen CG17776 lncRNA:CR45444 Cul6
Rcd-1 Ubqn step CG45101 Zasp52 Fim LBR CG3281 Gem2 Ak1 CG42542 Myo61F CG10462 Tsp42Ed lncRNA:CR45593 CG14340 CG17734 CG34308 CG33770 CG14683 alphaTub84D Mps1 lncRNA:CR45340 tyf CG33672
ena Mic26-27 dome Dhpr Pop4 CG14200 tRNA:Gly-TCC-1-2 swa Rpt3 CG15362 lncRNA:CR44759 CG34250 CG8939 az2 mRpL47 RpL8 CG6724 CG10341 Dyrk2 CysRS MED16 CG3803 CG15747 wde wapl
tRNA:Ile-AAT-1-5 sgl nrv2 Syx17 CG2540 asRNA:CR45139 CG13689 CG7133 CG12935 CG4678 CG31875 CG17230 Ccm3 otu Caf1-105 CG7322 CG43739 CG13806 mus101 GM130 Wee1 CG17841 sm Prestin conv
Tnpo-SR FBgn0001981 or CG6040 tRNA:Gln-CTG-2-2 Sur-8 Prosalpha6 lncRNA:CR42861 HP4 Fancd2 CG14882 mRpL33 MED9 CG8379 CG5021 Mocs1 tej CG43190 mir-4981 CG15912 Mettl2 Ogdh lncRNA:CR45668 lncRNA:CR45475 CG32276
Gasz Lnk CG4593 CG31789 CG15047 MED28 RpS28a sev Spps Pp2B-14D CG7724 CG31516 CaMKII Pbp95 CG10467 CG5080 pyx Miro SLIRP2 Pp2C1 CG1486 HINT1 CG5131 Dop1R2 RpL36
CG16710 CG33635 lncRNA:CR43130 lncRNA:CR32582 Sgf11 Ent2 coro CG13994 TppII CG6701 Drsl1 c12.1 CG17264 mora Tcs5 CG18766 Syx13 CG4751 CG9171 norpA mRpL32 CG31798 CG1622 asRNA:CR44982 Tsc1
CG8907 mt:tRNA:Tyr-GTA Ibf2 Pep CG14641 CG5199 CG17141 Spn88Ea l(2)dtl CG3368 c12.2 fd19B bam CG3356 Trmt112 Prosbeta7 Fuca Alg14 CG12974 slx1 lncRNA:CR45474 CG17562 eIF3k pim CG4854
mir-4912 rig snoRNA:M Lnpk CG34179 snoRNA:Me28S-G3253 CG34159 CG32115 CycY mRpS18A Arpc4 CG8036 CG32599 CG16868 CG6325 Veneno asRNA:CR42871 Csgalnact AP-1gamma CG12213 CG12024 nolo spt4 CG33632 Sbf
CG7878 Khc slo Naa15-16 GstT1 Socs36E ras CG11164 Stoml2 MKP-4 lncRNA:CR46119 CG12877 Vm32E Gr93b Hsc70-3 CG4186 FBgn0086080 cni Galphaq tun lncRNA:CR44276 CG7168 JMJD6 CG42867 Hecw
Adsl CG13784 Pkn jb wda Rcd1 pic Srp19 Nup37 Bet1 Shc Zn72D tyn KP78b p CG44286 stl foxo E(spl)mbeta-HLH Egfr EndoG MSBP CG18809 CG5913 Pus7
Faf2 chn lncRNA:CR45939 CG8414 ERp60 mt:tRNA:Asp-GTC ana3 CG12121 Vinc Pdk spdi CG42740 PolZ2 Npc2b CG4424 mbm Exo70 lncRNA:CR44729 CG11596 FBgn0267040 Pdxk Gycbeta100B PpD3 CG8388 CG9240
Bdbt aub PIG-V Cse1 sfl D19A asRNA:CR44599 CG9630 Tg Cfp1 CG42395 CG7990 Git Ets97D Pgd CG11658 Hap40 MED27 CG3191 Plap CG2519 aux CG11555 CG1888 CG6015
Nup98-96 NLaz snoRNA:Or-aca2 lawc phr Pvf3 KrT95D rtv inc ClC-b asRNA:CR43463 YME1L Myb Bug22 Unc50 Prp3 CG9705 nop5 Nup133 CG15118 CG14829 Uhg8 CG13364 PolE1 Slmap
CG14502 grsm slv Kyat CG18081 MED19 CG2201 spg CG5056 Rab3GAP1 robo1 Rpn3 crol CG11334 GCS1 ssp3 Asator Orp8 asRNA:CR45525 CG5989 Mlh1 Cpsf73 CG11593 Sirup Srg3
NitFhit LSm1 Myo95E Mesh1 FBgn0032361 Dcps CG34039 SIDL CG32679 myo CG12159 lncRNA:CR44994 CG9920 lncRNA:CR44985 imd Nmda1 CG4565 CG6282 CTCF lov pan PyK Ugt36F1 D2hgdh SppL
Ice2 Cda5 mdy Plc21C Prx4 Smn Sulf1 RhoGEF3 CG7488 Chrac-16 csw nclb Orc4 CR15345 CG3625 CG7772 Rev1 snoRNA:Psi18S-1086 MCTS1 mRpL11 phol DNAlig4 Der-1 CG42353 Syx16
GalT1 shv CtsL1 shu Rpn8 Invadolysin Fam92 Fatp1 mir-124 CR43142 CG5986 Usp20-33 sra CG13344 Pfdn1 CG6707 CG9215 Galt CG11737 Psi CG10628 Uba4 RpL31 CG9981 lncRNA:CR44274
CG5886 CG15027 Pp1alpha-96A FBgn0082953 E(bx) CG12065 CG3860 Hpf1 Gen CG11035 tRNA:Trp-CCA-2-2 Cenp-C Mcm5 px Mkp3 Adss wts mRpL12 CG5554 GXIVsPLA2 Tsp86D CCT7 mRpL52 Nse1 Csk
lncRNA:CR46075 CG45088 raskol CG30159 CG17202 KdelR CG13760 PGAP1 nmdyn-D6 Tim23 MED21 Elp5 CG3847 caly Las CG34033 CG31917 Trf snoRNA:Me28S-C2645a RfC38 CG11825 Bmcp CG10646 CG7920 Spc25
CG9636 CG44194 Sxl Rabex-5 Nop60B CG4022 Rab30 Vha100-2 CG13601 Myo31DF garz MED25 l(1)G0004 Obp99b VhaM9.7-b CG9662 CG13850 CG15484 GstO2 beat-IIIc snoRNA:Psi28S-2648 mask veli CG1896 Brd7-9
tRNA:Met-CAT-1-1 Hus1-like Cul1 CG5715 Fas3 CG42747 CG7365 GCS2alpha CG3626 mre11 Mettl14 Edem2 EndoA Pepck1 SF2 Mccc1 rngo pre-mod(mdg4)-AA Rfx CG6511 Cks85A Nopp140 MYPT-75D dmGlut HtrA2
Art8 CG1371 CG30105 CG10959 PTP-ER CG11902 Ifrd1 Rpn10 Nup44A CtBP beag CG7101 Ctl2 CG11125 E2f1 RNASEK Pp2A-29B asRNA:CR43470 ptc CG14480 Hsc20 CG2747 fliI FBgn0285962 CG5510
FBgn0266452 Enoph CG4036 CG7739 l(3)04053 Bem46 Lhr Ddx56 ZnT63C tRNA:Ile-AAT-1-3 Spn enok CG11679 Calr Elp4 SrpRalpha asRNA:ASTR Fign RhoGAPp190 snoRNA:Me18S-C1366 ttv Cap-D3 CG3061 gfzf lncRNA:CR45473
Hgsnat CG10494 CG4554 Pdha mRpS25 robls54B r2d2 CG42239 CG34174 jing mRpS10 CG14102 CG4404 PIG-N CG5114 Pi3K92E Tsf2 Vps13D CG9467 Prosalpha7 CG34150 HmgD Rab10 Lmpt CG8306
mus304 GatC DNAlig1 CG12384 SCOT lncRNA:CR44719 CG3663 CG14721 Usp16-45 CG11360 CG9674 ATPsynepsilonL Elba2 Stim Nuf2 CG32061 Slik Ubc2 eIF2Bbeta lncRNA:CR44977 Nup93-1 Nph yki CG1271 lncRNA:CR43765
Atac2 FBgn0029899 Ada2b lncRNA:CR45632 CG5359 IFT43 SC35 orb2 CG11396 lncRNA:CR45433 RecQ5 Rpt5 Dlic Scgalpha regucalcin CG31230 Mtpalpha CG13126 snoRNA:gcl-a CG15439 Zir CG1103 anchor CG7785 Taf6
CG11560 Ibf1 Prim2 CG13339 BigH1 CG4238 CG7800 RpL18 CG32473 Icmt caup CG9386 WASp CG7509 ND-51 CG18324 dre4 Ttc7 CG5853 Gprk2 kri CG13671 egh smash Pkc98E
lncRNA:CR44809 CR43275 EMC6 NAT1 CG43867 CG17343 pcs pio Rpt1 Eip63F-1 CG46307 klar Cont CG10405 eIF3g1 Cln7 siz CG14451 LIMK1 CG4822 CG3065 CG3085 CG42495 CG15930 CG2126
CG9072 Ote CG14630 Kpc2 dbr Lamp1 Spt20 CG10962 ben TMEM216 CG34288 CG8613 CG6340 mRpL54 CG1695 FBgn0001974 asRNA:CR44381 CG7289 Patronin CG30349 Snx21 Lar Pgant4 CG8915 wds
Phb2 Wwox Polr1A CG5346 nonA Pstk wuho Gmer Pex12 gdl Nup75 mor CG14561 Mur2B nan CG4766 CG33116 sbm l(1)G0196 Tango2 RAF2 loj PlexA wdb AnxB11
CG13930 Dok CG11756 Dh31-R PIG-K Mrtf CstF50 CG8630 tral CG6495 Tap42 CG3071 Claspin CG18262 Svil sog Cadps CG44249 CG6073 CG31705 CAP ctp CG32554 CG13623 CG15014
ATPsyngamma holn1 Aps MED7 PNUTS lili snoRNA:Psi28S-3308 CG32813 tok CG13088 CG8079 Rb97D Mcm2 Gmppa lncRNA:CR44784 Cdk1 CG10151 bsd dsd CG15211 CG13373 asRNA:CR43933 Arp6 CG1231 gw
CG15877 CG18870 eIF4A eEF1alpha2 lncRNA:CR44206 CG14965 CG33332 Reg-2 CG4617 Fcp1 mle CG13097 Tpst Lis-1 lncRNA:CR45480 asRNA:CR46104 Mrp4 CG15812 phu vvl lqf gpp Hacl Psn Pex2
sll dup Rpp14a CG3277 sordd1 CG4502 CG8089 Sce lncRNA:CR43650 CG32706 Rpt4 unc Tsp mRF1 CG7246 CG14442 roh CG30098 CSN8 snoRNA:229 lncRNA:CR43838 Mov10 lt tamo pen-2
Pde11 Spc105R Vha14-1 mt:ND5 Sfmbt Vhl nuf CG3511 Kat60 CG14043 CG1603 CG7974 IntS4 Su(z)12 scra CG12744 CG6051 CG10254 goe CdGAPr Dg Archease CG42306 CG31344 RpS18
mrva CG11158 CG3309 MED31 mir-4911 CG14971 Rab19 ATP8A dve CG5877 Cand1 NELF-B CG10512 Targ2 CG6689 snRNA:U4:38AB sau Tim9b Diap1 BORCS7 Rme-8 CG14322 cindr CG10631 CG13428
Anp Ntf-2 CG13707 Grasp65 wech CG31038 CG13192 tRNA:Lys-CTT-1-5 Nrd1 MFS10 Hnf4 snoRNA:Me28S-A2113 asRNA:CR45195 TfIIB RnrS CG1738 Sdhaf3 CG2202 wek S6k dgt5 Drak CG9150 Paris Pdk1
Cap-G asRNA:CR44989 esc mRpS22 Gk2 CG8839 bdwf mir-9384 CG30291 Set Wsck PIG-T CG13813 Clp RSG7 SkpB lncRNA:CR44814 lncRNA:CR30055 cerv Pfdn5 CG2076 CG17768 Prp6 AdipoR Nurf-38
MFS14 pcm CG45263 CG9436 DCTN5-p25 shi Hel89B tRNA:Asp-GTC-1-5 CG6005 CG15916 uncNacbeta Nep1 Sap30 lncRNA:sphinx Rbf PAPLA1 Spn55B D12 sad asl asRNA:CR44843 CG16711 CG11927 CG11052 Polr1H
CG2258 ssx sn PIG-O Ubc10 defl Stt3A Akt CG8149 CG13933 CG30020 Orc3 Nf-YA ZAP3 l(2)10685 Dp CkIalpha CG16935 CREG tup Acox3 C3G Sam-S CG11134 ro
PGS1 SecS Rab7 Glyat Papst2 Golgin84 Pde9 mei-217 CG1542 Panx mir-2283 rgn hd ft CG17068 Pdss2 Usp1 CG2211 CG8191 hop Rnb CG8547 Ir48c CG44532 RpL38
CG31249 CG40470 Smg5 CG5815 Ranbp16 CG17129 CG9799 pre-mod(mdg4)-B CG13868 CG30109 Ide CG2818 PolE2 Gdi mu2 d4 CG12054 CG4452 PQBP1 CG31776 janA Vps16A CG10165 CG3408 CG32485
Myd88 Oda Hmbs Egm CG1812 rut Prp8 moody Sas-6 Ih Tbce CG34290 CG42748 Cdk4 zuc CG3808 disp Taf1 Zmynd8 Uch-L5 SCCRO Sf3b2 CG7011 CG4686 FBgn0003888
CG2021 Rnf146 Jon25Bi CG42268 CheA56a CG30195 CG4301 DCTN2-p50 CG14005 ATPsynO CG18170 sip1 jagn spen Coq9 CG8289 M6 Pi4KIIalpha CG8892 CG18749 RpLP1 mip120 Mhcl swaPsi CG5861
meigo bnl SMC5 CR41423 Mettl5 Flo2 CG7484 cN-IIIB r-l HDAC1 CSN5 Dim1 CG42381 asRNA:CR43629 eas Coa8 CG3529 snoRNA:U14:30Ea UQCR-Q TAF1C-like lncRNA:CR45157 asRNA:CR43257 Hs6st lncRNA:CR44078 CG7728
FBgn0036125 Prosbeta1 sol Prps Nup62 Tmem63 Dlip1 Pvr CG17754 CG8611 lncRNA:CR43830 CG6083 CG10011 IFT57 CG9067 DCTN6-p27 CG12134 Graf ps dia CG3609 nej CG15107 CG10543 Tim9a
CG5742 Nf1 CG13893 CG18273 RabX6 Snx3 kkv CCDC53 Cph sordd2 Pgant5 Hakai Sfp26Ad CG10979 Srlp CG9257 Art1 wap CG3698 CG10803 Prtl99C brwl CG34316 l(1)G0020 CG42837
msn Rok lncRNA:CR45168 CG2790 repo Mtch Past1 CG30015 asRNA:CR44724 CG8093 CG14985 bsf qkr54B Pdp ema BCAS2 CG8272 CG7611 fs(1)h betaTub56D CG12012 neb CG7903 Fak CG12341
asRNA:CR45009 CG32318 CG13369 dj-1beta CG3437 Lpin Prosalpha2 CG17683 CG17078 Tsr1 asRNA:CR44850 Gug Hmgs mRpL50 Src64B tea Herp CycG Ype SpdS c(3)G Pxn CG42238 MED15 Rtel1
crb CG2147 RanBPM ATP6AP2 lncRNA:CR43493 f CG1750 VhaSFD CG13630 Rtf1 mats CG18661 Gpo1 Rab2 CG6204 Prx3 cup CG9356 Gr63a Lztr1 Arfrp1 pre-mod(mdg4)-Z CG11807 twy CG10904
Dlg5 Gyc76C CG6424 mRpL48 mub Pus10 Vps4 CG14657 HP1b polo Aos1 lncRNA:CR44444 CG15083 CG6465 mir-3645 lncRNA:CR45530 WRNexo indra CG15308 Gp93 Tip60 Uhg3 CG42365 FBgn0028974 Atg3
mRpL35 brm mamo Flacc FBgn0033465 Pten mbc Snp CG42699 CG13625 Rad17 RpS4 CG18659 APP-BP1 CG3632 MED10 CG43191 Cap-H2 gce CG30016 ZnT77C asRNA:CR45008 Mgstl ATbp Mdh2
CG7685 CG14220 CG6418 Rox8 CG33679 CG12659 CG4702 CG6833 CG13654 Oatp30B Tom40 Cyp6v1 CG18265 CG30338 TRAM CG11986 CG15701 Task7 CG1513 Fas2 lncRNA:CR44712 CG4119 CG9410 COX7CL Josd
lncRNA:CR45274 JIL-1 puf CG8243 GAA1 S6KL Prp39 CG8032 Eaf CG2247 Hou CG7341 CkIIalpha-i3 Rpp30 S1P CG5676 CG33981 Kmn2 CG10931 CG9084 Rh4 pod1 FBgn0037636 Dgp-1 Seipin
RhoGAP68F CG5707 elm Adar nwk CG1677 RpS28b Xrcc2 CG9853 FBgn0259705 FBgn0263755 Lip4 CG13005 Kap-alpha1 asRNA:CR45895 Gk1 Adck5 l(3)07882 CG6693 CG6191 lncRNA:CR45181 CG42588 mfas CG34200 CG5800
sncRNA:204 Gale Usp12-46 mTerf5 pug ana2 FBgn0037744 tRNA:Ala-TGC-1-1 FBgn0266421 janB Nf-YC CG11257 Uev1A Zip102B CG10038 CG30091 lectin-33A asRNA:CR44962 Alg-2 Ten-a Ufm1 eEF1beta CG31125 CG5112 CanB2
EMC7 Mer Oxp bcd Xpd sloth2 cyr CG10147 Ccdc85 pre-mod(mdg4)-V CG17163 alpha-Man-Ib Tnpo mthl14 homer Ir76a Svip CG4957 Rcc1 Pask FBgn0038421 bigmax asrij CG46309 Alg1
Zip48C Adk3 Ufl1 RpS15Aa Edc3 CG30496 fest alph Sox14 betaCOP Sirt1 CG11409 Got2 uno aop Roc1a CG6330 GckIII CG13398 Saysd1 CG7546 CG32681 Trissin Klp67A CG31368
lncRNA:CR45564 PolD2 Bap55 CG11970 Mvl FLASH Tao FBgn0015393 E(Pc) lmgA Tcs4 Fen1 NdufA3 FANCI Hasp trh CG7914 Mrm2 tRNA:Ala-AGC-2-8 VhaAC39-1 CG32176 Srp54k CG7369 sbb FBgn0027885
Cftr mRpS28 Pgls grn Mical Rpt3R Prosap Elp1 asRNA:CR45121 SdhB ScpX CG12118 pad RpL41 frj CG1463 CG1233 CG18213 CG5339 Atx2 RpL7 sky Taf8 Mob2 snama
lncRNA:CR45463 Gbeta76C CtIP lncRNA:CR45523 feo CG12104 RNF220 CG15535 Efa6 Mtap CG4975 Pka-R1 CG10417 CR14033 mRpS24 CG1142 Lint-1 Slu7 CG30428 dnt Nacalpha Ugt36D1 Gapdh2 nvy Cks30A
Tfb1 GEFmeso CG3918 CG34376 PICK1 Spn77Bb CG14650 ALiX CG31431 CG14408 RpS16 SmD1 Arpc3A Hcf CLS CG45085 CG7394 CG14036 14-3-3zeta otp Rad23 lncRNA:CR44885 CG5003 CG1077 corn
Septin2 alphaKap4 CG11617 CG44774 MED18 AGO1 CG5445 CG32832 CG13334 CG17490 wge Sod1 CG14722 CG13766 CG14252 CycA nonC REPTOR CCT5 CG9784 ArfGAP1 PGRP-LA CG32638 ACC CG11089
cag lncRNA:CR45638 SCCRO4 CG34231 CG15073 jet PlexB CG32075 lncRNA:CR46267 Mtr4 CG8064 ftz-f1 alpha-Est10 CG3955 CG6891 Iru lncRNA:CR46252 Nap1 CG3652 CG6425 CG7407 Sumo wrd CG3587 Ptp61F
hang CG14764 CG14664 Syx6 Myt1 park Prosbeta5 Polr2K CG11170 Alg13 Rab39 CG11456 Pp4-19C waw CG3862 Hr96 CG32576 Polr3A snoRNA:Me28S-C3227b PEK CG13032 CG16986 GlcAT-S lncRNA:CR43242 CNBP
Amacr FBgn0265193 Mtp CG11601 Snm1 Art3 Hsdl2 CG6106 Acer tRNA:Leu-CAG-1-3 UGP CG2003 pico Ctf4 MESR4 rst Sema1a GAPcenA Sod2 CG15525 BHD CG30467 CG30108 CG12241 Ipk1
krz MED20 wkd asRNA:CR45891 qkr58E-3 ss CG46280 CG31122 snoRNA:Psi28S-2444 Atg9 Pex3 CG5274 RpS9 PDZ-GEF SdhD pigeon CG31229 Hinfp lncRNA:CR32027 Galk Ostgamma ArgRS-m CG11178 Nca RNaseX25
Acox57D-p FBgn0037010 CG11714 MP1 RpL13 Tcs3 Snap24 Ald1 Agpat4 Aasdh CG6695 dachs CG30345 Sec3 Hipk CG9515 Rpn2 MED14 CG42340 CG31075 CG34228 mbo Samtor par-1 Fancl
ash2 FASN1 eIF3l mrt CG4820 RpL37A ATP7 Hsp70Ba Cyp9f2 mei-P26 sgll CRIF ctrip Sps1 FBgn0035707 CG33465 l(3)72Dp CG10222 Jarid2 CG10738 Trs20 VhaM9.7-c Ced-12 HUWE1 G9a
CG33461 CG1907 CG6168 Mau2 Ank2 lncRNA:CR45973 ChLD3 Pabp2 Atg18a CG31126 Syt14 mldr CG32189 Polr3D CG11414 snoRNA:Or-CD8 Socs16D Mst36Fa Ythdf DPCoAC CG32486 Arpc1 CG5382 trbl lncRNA:CR44851
Spt DCAF12 lncRNA:CR46199 CD98hc CG17977 CG2887 lab MBD-R2 tai CG6345 CG2218 Atg13 l(3)87Df GNBP3 Polr2A Rcd4 Cdc2rk Asap tor kra asRNA:CR46038 Yeti CG5196 ninaG Vang
sncRNA:CR43603 asRNA:CR44069 CG9986 vap oaf Rab8 sstn CG8001 DEF8 Kcmf1 mTerf3 CG30379 CG8861 sba HDAC6 Moca-cyp Alg11 Rap2l Marf1 CG11655 CG14435 Gorab CG30383 alpha-Spec Glys
Ir31a Hrb98DE CG10376 mxt cnc Pak3 lncRNA:CR45279 NaCP60E nanos Rab1 Lamtor3 CG10195 Den1 COX7AL2 CG6144 ecd CG33331 Spase25 Pex5 CG9030 gish CG14966 snoRNA:Psi28S-1153 CG4364 Sec10
CG44000 CR43240 CG8668 upSET Nplp4 Abcd1 Itgbn pr RpS2 CG10949 Dref Reg-5 EndoGI lncRNA:CR44068 CG9471 bbg grau CG1648 Gbeta13F Mt2 CoRest fuss CG14085 Syx7 Appl
ValRS-m CG5674 mRpS14 Dph1 vari CG5273 sick snoRNA:Psi28S-2562 Abca3 CG43346 lncRNA:CR44084 Rga Vamp7 ScsbetaG RpS26 CG4360 CG14805 SerT mt:ATPase8 DnaJ-H CG43783 CG9588 CG32369 lsn CG1582
snoRNA:185 RpS17 Mo25 CG9205 cib CG2082 CG6659 e(y)2 Pka-C1 FBgn0040237 GluProRS woc Spn27A CG14223 Cog4 ncm CG9896 Polr2L l(3)mbn wgn Prat chico Uba1 Cnb CG17162
FBgn0262511 CG3436 Nup154 lncRNA:CR44587 CG8526 mir-14 par-6 CG5290 Npc2a His3.3A Pgam5 CG18343 CG6324 CheB42c CG7379 flw CG9427 CG32425 CG8671 CG11367 eIF6 yps Obp47b CG31224 CCT6
CG6607 ND-MLRQ CG14232 Sesn Mulk CG8617 Pfas Mlf l(3)76BDm dbo Patsas Ndc1 MEP-1 CG7382 CG11674 FBgn0267912 CG1636 CG18178 m-cup geminin l(2)gd1 Pcmt CG8778 CG8066 alpha-Man-IIa
Sym jp CG17249 CG14273 CG11417 lncRNA:CR44103 L2HGDH ClpX Btnd HnRNP-K CG34149 CG10584 CG8531 GlnRS Nse4 Trs31 Dgat2 CG7985 hrg snoRNA:Me18S-G1620 CG34404 Klc CG16753 lncRNA:CR44895 RhoGEF4
CG6805 CG44242 tRNA:His-GTG-1-2 shot Rtnl1 lncRNA:CR44317 Ir40a CG42496 ATPsynE CG2931 Tmem18 pnt lqfR Pcif1 CG15528 kek5 Taf9 tub Poc1 lncRNA:CR43685 Nufip CG30156 Set1 Dscam1 CG2921
Remo CG31388 Rpp21 CG2712 SAK Mcad Sec6 Dbct Ppat-Dpck mst Atac3 CG11342 snz Pex6 CalpB CG4949 Mgat3 Mlc-c COX6B PIG-A CG17544 e(r) unc-13 Dp1 Imp
dmpd CG1146 Leash CG13014 eIF2alpha jub Mocs2A Gpdh3 CG11726 SoYb CG9855 Rilpl Prp31 CG44088 blp CG13876 tow Ect3 TTLL5 CG4239 Rubicon Hn BckdhA Gabat CG10311
sle tzn CG32772 Lap1 Tpr2 AlkB Dap160 CG9875 CG3857 Eig71Ei MED4 Ptip CG3294 CG34001 CG11444 sli PIG-M GlcT drongo CG5946 bur CG31751 CDase Galphao chb
lncRNA:CR33942 Roc2 cactin CG11699 asRNA:CR45518 cora Fit1 CG12986 Tfb5 S6kII Chd1 Pnn CG12237 Rap1 Su(H) trr Spec2 CG8326 CG10077 Elp3 RhoGAP93B lncRNA:CR44127 porin CG8003 CG10859
eco Syb vig2 Arl5 CG32625 RpL3 lncRNA:CR44503 CG3618 Atg1 RpL37-1 CG9743 vimar Nprl2 Golgin104 CG33096 Idh3a Dyrk3 Diedel Sol1 Dph5 CG6961 moi baz Atat lig
Orcokinin U2af50 RpS10a Eip63E asRNA:CR44653 trus CG4927 Ypel CG11357 spin CG14194 CG11583 Herc4 boi CG8366 crc rn ND-15 CG8516 CG42788 CG1275 CG32280 Lsd-1 ThrRS cn
fln Hyls1 Bicra CG2225 CG7565 Mettl4 Cdc37 lncRNA:Hsromega Sgt1 CG33272 Mcm7 ND-MNLL CG7519 brun COX7C p38b CG14646 mir-2496 pre-mod(mdg4)-X mRpS16 BubR1 CHKov2 CG10353 CG12535 Pyroxd1
CG12093 lncRNA:CR45517 CG11200 skd Sec63 CG34315 CG6583 pain CR33319 Hsf Plod Spn88Eb hpRNA:CR32205 Mtpbeta CG12698 Spase12 CG9586 CG17378 CG18011 tRNA:Leu-CAG-1-2 mus201 CG1602 Nedd4 Vha26 Kr
lncRNA:CR44316 pre-mod(mdg4)-T Boot CG5180 ssh CG14969 Ulp1 asRNA:CR45142 Sting ATPsyndelta Pop2 Irbp AsnRS-m mRpL15 Dip-B GstD1 CG17508 snoRNA:Psi28S-3342 mt:tRNA:Gly-TCC Dip-C Grip71 Fnta Non2 CG13151 Dgkepsilon
Ptp69D CG8195 ProRS-m NP15.6 lncRNA:CR31840 LTV1 ATPsynC Yod1 CG11975 Hcs Larp7 Rich Raf CG32017 ash1 ND-42 CG13692 Set8 Nadk1a HisRS Dbp21E2 fy NHP2 armi Hr78
asRNA:CR44169 CG14696 CG9265 hfw pasi2 Ogg1 CG34430 Nup43 CG5068 lncRNA:CR43496 CG3704 Ttc1 CG5664 TfIIS chk Lam squ whd Arpc2 rush Marf WDR79 CG13073 CG4594 stj
Nt5a Xxylt HP1D3csd rols Shmt asRNA:CR46262 egg RpL24 lncRNA:CR44697 CG5645 Pif1 Rh5 LSm3 CYLD lncRNA:CR45937 Polr1B gb CG5149 Snrk CG13627 snoRNA:Me28S-A774a asRNA:CR45797 Vps15 Myo10A Ciao1
Polr1E ATPsynB snoRNA:Dek-a CG5004 FBgn0028336 Cat Sgs8 fz3 CG8419 Gcn2 lva Nepl19 THG pre-mod(mdg4)-I Ack CG13605 CG1265 Ugt316A1 kraken CG42535 Pisd CG6294 Hsp60A Ir60e CG7218
stck kis SmD3 Rpn13 sp3 CG6654 g CG13742 CG4332 shg Ggt-1 FBgn0259195 levy sens Syp Nrx-IV UQCR-14 CG17002 eEFSec shn CG9449 Ephrin CG31957 CG6788 COX7A
Rpp25 Srpk79D CG8745 lok Nuak CG11980 Abp1 CG32409 CG5191 EMRE lncRNA:CR45297 Ada3 qkr58E-1 Cdk2 Nprl3 cv-2 MED30 mago Hat1 Taf13 CG13016 eIF2Balpha CG4911 ATPsynbeta hpRNA:CR32207
Sas10 CG10338 CG13585 CG8360 CG5854 asRNA:CR45929 CG12920 CG11791 CG7376 CG7148 l(1)10Bb eIF4E1 CG4789 Edem1 FBgn0033356 CG4596 CG2004 CG42676 Pus1 snoRNA:Me28S-A1666a CG15025 snoRNA:Psi28S-2626 mex1 Wdr33 CG15084
Orc5 lncRNA:CR44056 CG3726 mRpL20 mnb Trax COX7B Pits CG4880 Txl CG32195 CG11882 spd-2 lncRNA:CR45321 CG11141 dlt raptor Vps45 CG32301 CG4291 HLH4C trem MrgBP Pex11c GstE14
CG2691 Fkbp14 Ccs Axn sals CG16734 lncRNA:CR43713 cpx Lamtor4 CG12780 daed stas CG9123 CG30431 Trl CG7872 FBgn0030170 Rab14 CG12581 lbk Ctns Nmnat mir-4977 Tif-IA CG17271
ZIPIC GramD1B gammaSnap1 Cad86C Ilp6 RpL10Ab mys Xpac Ipk2 Vps29 mRpL3 Nup35 CG30394 CG17574 Hsp67Ba CG45086 Ptp99A CG9175 Hmt-1 ssp2 asRNA:CR44690 ogre Gpdh1 CG32812 Zcchc7
Nhe2 CG41099 Serinc CG45089 eIF3c toc eEF1delta Cdk8 twf Vlet row CG11307 fipi snoRNA:Me28S-U2134b eIF3d1 asRNA:CR46093 lncRNA:CR45670 spict Scsalpha1 IscU Vha68-2 CG5026 vn CG40045 Drp1
lncRNA:CR45531 Dfd dlg1 Prx2 ihog elav Nup153 Lac CG43192 CG8677 dock CG12851 CG10602 Prosalpha3 CG9044 CaBP1 nst CG3040 JMJD7 rasp Dph4 Xbp1 Trf4-1 CG14879 CG15443
CG13484 NiPp1 mRpS17 CG3679 CG31278 TP53INP spn-D ari-2 Ldaf1 CG8209 CG6951 Got1 GlcAT-I Alp1 Cdc42 ebo Usp39 insv Uba5 CG4743 CG8870 MME1 Art7 CG12849 mlt
bocks Cchl Cul5 ZnT49B Tsen15 idc Tbp Usp10 BTBD9 bora wrm1 cnn CG32483 lncRNA:CR44526 CG9330 BEAF-32 CG6999 CG33177 FBgn0083984 lncRNA:CR44966 U2A Trf2 mt:tRNA:Lys-CTT Hrb27C frc
CG15347 CG42526 drn CAH3 kuz CG12129 P32 CG15237 FBgn0038035 apt asRNA:CR43730 RpL26 asRNA:CR45828 CG8500 CG14079 CG14174 CG14968 Ccz1 superdeath Wdr59 hpo mael Ppt2 Caf1-55 Rhp
CG43293 Pc lncRNA:CR46258 Psf1 Sh3beta Gem3 CG6739 Ravus Ccdc58 NtR AspRS-m daw CG1344 Pka-C3 asRNA:CR46107 CG12576 Dpck CG17600 hog CG32243 ITP btd Argp CG34283 CG14229
fal Nsf2 slgA eEF1alpha1 CG8159 elg1 I-2 lncRNA:CR43144 Trm7-34 PPP1R15 CG7556 Ror Sf3b1 Sox102F CG10332 Plekhm1 Taz vas CG13917 Mpc1 sub CG2767 CG7139 CG1529 mir-9388
mir-4978 l(3)neo38 sloth1 ced-6 snoRNA:Psi18S-920 Sf3b6 psq osi Tmf Aef1 Akr1B CG3732 Ubi-p63E mir-4955 CG8405 TM9SF3 FBgn0260441 Polr2E Prx6a yrt CG15141 CG12155 Pis Nnf1b Arp3
CG4537 CG3638 CG8569 Toll-6 muskelin Prp5 tRNA:Asp-GTC-1-4 CG12773 Sec16 AIMP2 vih Klp64D vis cv GABPI PolG2 snRNA:U11 CG6409 PGAP5 Alg2 HDAC3 cta lncRNA:CR43706 Mettl3 VhaAC45
FBgn0259979 CG12643 nopo CG7600 ATPCL Gos28 Nop10 dikar CG2061 Dci cmb rin Tsen34 CG8679 Acat1 CG42379 CG5863 mir-4968 CG3776 Tre1 Dbp45A Cdc27 CG32267 CG9300 Sec61alpha
Sec13 qin CG5895 Arf1 CG15375 CG4045 NK7.1 CG12236 l(2)37Cb hfp RpS29 CG17721 heca lncRNA:CR44727 CG32112 Ube3a CG31223 CG33791 YL-1 rdgA RN-tre Nsun2 CG11151 polybromo CG8031
Cmtr1 RpL9 CG1785 scrib Cep97 CG8461 mRpS23 CG17294 Rtc1 pre-mod(mdg4)-Y Usp14 galla-2 Ahcy Pex14 alpha-PheRS CG14309 CG10576 mRpS21 pdgy Bruce bark Mkrn1 Ssrp lncRNA:CR45637 fzy
Sfxn1-3 RIC-3 CG32573 CG5808 CG43342 tRNA:Trp-CCA-2-4 lncRNA:CR44518 CG9114 jigr1 CG3184 alc Atg7 CG14618 Ttd14 Trxr1 CG8389 Rassf CG42671 CG14710 RpL7-like Mp lncRNA:CR45478 RpL23A Ns2 Ero1L
CheB93a POLDIP2 lncRNA:CR44662 CG17625 CG32856 Vha16-1 Adhr Arglu1 Su(dx) CG42304 asRNA:CR45175 zetaCOP thr frtz bonsai AspRS Ir60b CG1273 ko pAbp Manf Liprin-beta CG17660 CG7656 CG33017
CG3735 CG7744 CG6179 RfC3 tefu Ufd1 CG3907 dsh CG3548 CG1598 CG32452 Aladin Pcyt1 Vps20 mRpS30 Ip6k CG15343 CG12391 Ada2a pre-mod(mdg4)-H Ns3 stnA dpa Sema2a Rab23
Mink CG33995 Mob3 vlc retm c(2)M Gnptab Polr3B ZC3H3 IntS12 CG14210 sofe CG5532 CG7849 CG10984 atms CG13551 CG9951 Naxe GMF CG6550 CG42516 eIF3h nrv1 a10
CG6650 CG7115 Vps28 Polr3F X11L stnB Torsin nxf4 Dhc36C Wnt5 dlp cert Det plx Gtpx MESR6 Cyp6u1 CG4230 alpha-Man-IIb eIF2A Zdhhc8 CG31195 pbl CG9727 CG5555
CG11076 snRNA:7SKa CG11168 sgg sr hyd Ntmt SamDC CenB1A OXA1L CG13751 mfrn CG2260 ifc Gbeta5 DCTN1-p150 hts mRpL51 CG9393 CG17650 Capr Ets96B Cdc50 Cpes Psa
ND-13B CG13690 CG8944 conu RhoGAP15B mir-2501 Ziz Grx5 blw mir-308 heph CG16890 Wdr37 Rm62 Atpalpha Ctr9 Arp5 PolI CG9281 Mcr Caf1-180 Kdm3 CG1792 orion CG13101
CG42258 Sec8 Droj2 CG8034 CG9667 CkIIbeta nmo snoRNA:Me28S-G3255a RpS5a Npc2e CG10333 CG18135 Wbp2 CG4872 srp Cdep asRNA:CR46070 gny CG11755 sws CG7272 gcl CG14321 SelG CG31998
CG2162 Bap170 CG6761 aPKC CG4511 LRR ttm50 CG5953 Lst8 Apt1 CG14860 CG1703 drk Irp-1A Fbxo42 CG15742 Cep164 Itpr CG12171 Dph2 timeout Ndfip Kdm4B Ssu72 CG7227
CG8837 CG42518 PIG-L Gli CG15098 CG14763 Fkbp39 Zif CG6066 rgr Sec22 Roe1 Aldh7A1 PolD1 hook CG17364 Boh2 CG42331 CG34348 snRNP-U1-C Gcna CG15042 qless dpr14 CG4611
Nubp2 Syx5 hppy asRNA:CR46263 CG9922 CG31365 SmB CG11885 lncRNA:CR45618 RhoGAP18B AIMP3 CG32971 ND-B15 mri agt CG11597 Cbp20 Prx5 Smyd4-1 lncRNA:CR44478 CG42307 CG12128 Cf2 CG7810 PGAP2
Flad1 niki Zip99C SmD2 Unr CG6766 CG12177 rno ECSIT FBgn0030294 Pomp AMPKalpha lncRNA:CR44763 CG3909 alt CG11983 CG1161 CG4887 robl flfl ix CG30161 Rab6 Srp54 CG3337
CG15435 Pgm2a MTPAP Ehbp1 CG31643 CG4282 RhoGAP1A ap Smyd5 Vps39 Ankle2 Ing5 gbb nocte snoRNA:Me18S-C1831 asRNA:CR43425 CG9643 T3dh CG4041 slp2 sta CG5880 GCC185 Srrm1 CG5726
Msh6 CG9577 eRF1 Mocs2B CG8833 HmgZ Amun TBC1D5 pasi1 Liprin-alpha Vta1 CG31882 mGluR eIF1A Ipo9 Trm1 CG32708 CG31922 lncRNA:CR44986 Grip84 AP-1mu CHMP2B mRpL34 Gr61a Bin1
eag Cad87A CG5390 CR33221 CG3505 tRNA:His-GTG-1-3 CG11504 CG33111 dod beta'COP Tbca Lerp rdgBbeta CG15160 CG13018 mthl4 CG10866 Su(var)205 hpRNA:CR33940 AP-2mu Spg7 tRNA:Arg-ACG-1-4 SuUR mTTF CG4733
CG32107 Lpt CG6435 unc-104 CG10561 brat Vps2 gro CG7881 Cnx99A eIF5B CG13560 l(1)G0320 lncRNA:CR45717 Sld5 Ptp10D PIG-G CG4610 CG14434 CG45218 MCU mt:CoIII His3:CG33866 CG31915 CG1024
tRNA:Tyr-GTA-1-7 CG31698 Tmem43 Sec61gamma EDTP mRpL10 Mms19 Chc Cyp1 Vps24 CG8578 snf PIG-H Tbc1d15-17 Dredd CG9117 Mapmodulin Tailor CG5116 Ho bin3 Scgbeta CG17207 lncRNA:roX2 bou
CG13123 bug Magi CG13077 Rnf11 CG3448 CG3036 CG10139 CG31678 CG4942 eIF3f1 rdog Ing3 Rab4 Tim10 asRNA:CR45912 Ttc19 Taf12 CG41378 Vps37B mRpL27 asf1 CG32712 CG10137 CG33062
Sys1 CG9107 asRNA:CR44960 Pi3K68D Klp68D toy pins CG4572 Gprk1 CG8950 Top3alpha FBgn0265190 CG7806 Brca2 Upf2 CG2852 Polr2M asRNA:CR43809 CG1943 PAN3 Lsm12a CG1575 CG31522 CG2906 Rsph1
PGAP3 dah Idgf2 Crk Tes Prosalpha4 pho Vha16-5 mop Ctr1A mir-4962 Rpn7 RpS3 snRNA:U5:35D SA1 Hel25E Vsp37A Fadd Catsup vkg Ugalt FBgn0031821 Sans EMC5 CG6962
